# Cerebellar purkinje cells, Kidney

Organism: Homo sapiens
Source: singleCellBase
Tissue: Kidney

Markers, PMID 32946775 (1):
PCP4

Papers: Single-Cell Characterization of Malignant Phenotypes and Developmental Trajectories of Adrenal Neuroblastoma
